Bombesin receptor (BS)
Therapeutic Target Database, clinical trial target

Gene: NMBR; GRPR; BRS3
Synonyms: BB
Class: GPCR rhodopsin
Function: Bombesin receptor activity. G protein-coupled receptor activity. Receptor for neuromedin-B. G protein-coupled receptor signaling pathway. Phospholipase C-activating G protein-coupled receptor signaling pathway.

Drugs by highest clinical status
Phase 1: Demobesin (antagonist); BAY-86-7548 (enhancer)
Investigative: bag-1 (agonist); PMID12723954C21b (agonist); PD 165929 (antagonist); [3H]bag-2 (agonist); PMID25497965C17c (agonist); PMID24412111C9f (agonist); PMID24412111C9g (agonist); phenylacetyl-Ala,DTrp-phenthylamide (agonist); ML-18 (antagonist); PMID24900283C8a (agonist); PMID20167483C22e (agonist); kuwanon H (antagonist); bombesin (agonist); PD 168368 (antagonist); MK-5046 (agonist); bantag-1 (antagonist); ranatensin (agonist); PD 176252 (antagonist); [(N4-Bzdig)0]BB(7-14) (inhibitor); neuromedin B (agonist)
